response to muramyl dipeptide (GO:0032495)
Homo sapiens, miEAA, GO Annotations indirect mature

microRNAs (68):
- hsa-miR-10a-5p
- hsa-miR-1183
- hsa-miR-122-5p
- hsa-miR-130a-3p
- hsa-miR-130a-5p
- hsa-miR-130b-3p
- hsa-miR-141-3p
- hsa-miR-155-5p
- hsa-miR-16-2-3p
- hsa-miR-183-5p
- hsa-miR-192-5p
- hsa-miR-195-3p
- hsa-miR-200a-3p
- hsa-miR-200b-3p
- hsa-miR-200c-3p
- hsa-miR-214-5p
- hsa-miR-215-5p
- hsa-miR-22-3p
- hsa-miR-23a-3p
- hsa-miR-23b-3p
- hsa-miR-23c
- hsa-miR-24-3p
- hsa-miR-26b-5p
- hsa-miR-301a-3p
- hsa-miR-301b-3p
- hsa-miR-32-5p
- hsa-miR-320a-3p
- hsa-miR-320b
- hsa-miR-320c
- hsa-miR-335-5p
- hsa-miR-33a-5p
- hsa-miR-3666
- hsa-miR-3672
- hsa-miR-383-3p
- hsa-miR-3977
- hsa-miR-4284
- hsa-miR-429
- hsa-miR-4295
- hsa-miR-433-3p
- hsa-miR-4466
- hsa-miR-454-3p
- hsa-miR-4635
- hsa-miR-4662a-3p
- hsa-miR-4746-3p
- hsa-miR-4753-5p
- hsa-miR-488-3p
- hsa-miR-510-3p
- hsa-miR-5197-3p
- hsa-miR-5681a
- hsa-miR-6514-3p
- hsa-miR-6730-5p
- hsa-miR-6740-3p
- hsa-miR-675-5p
- hsa-miR-6768-3p
- hsa-miR-6811-3p
- hsa-miR-6819-3p
- hsa-miR-6843-3p
- hsa-miR-6847-3p
- hsa-miR-6848-3p
- hsa-miR-6864-3p
- hsa-miR-6877-3p
- hsa-miR-7154-5p
- hsa-miR-7159-3p
- hsa-miR-764
- hsa-miR-7977
- hsa-miR-8081
- hsa-miR-873-3p
- hsa-miR-877-3p
